increased protein level during stress response to zinc ion
Schizosaccharomyces pombe, PomBase single-locus phenotype annotations

A cell phenotype observed in the vegetative growth phase of the life cycle in which the amount of protein measured in a cell during a cellular stress response to zinc ions is higher than normal. Total protein or a specific protein may be affected.

Identifier: FYPO:0007052
Synonyms: increased protein level during cellular response to excess zinc; increased protein level during cellular response to high zinc level; increased protein level during cellular stress response to zinc ion; increased protein level during response to zinc ion stress; increased protein level during stress response to zinc; increased protein level during stress response to zinc ion during vegetative growth
Parent terms: is a increased protein level during vegetative growth; is a altered protein level during stress response to zinc ion

Genes whose perturbation gives this phenotype (1):
- loz1 (zf-C2H2 type transcription factor): loz1delta (deletion, Western blot assay) PMID:31239353
